Mixed Salivary Gland Tumor
Homo sapiens, DisGeNET, all sources

UMLS: C0026277
Class: Neoplastic Process

Score 0.1 to 0.3 (4):
ERBB2, PLAG1, TP53, HMGA2

Score below 0.1, mostly text-mined (181):
CDKN2A, CTNNB1, MDM2, CCND1, BCL2, AR, ETV6, HRAS, IL6, MOS, PTGS2, STAT3, CDK4, NQO1, EGFR, GFAP, IGF1, KDR, MMP9, MT-CO2, NTRK3, PCNA, PDGFRA, VEGFA, VIM,
WNT1, WIF1, CRTC1, MAML2, AZIN2, GADL1, MTCO2P12, H3P10, ALCAM, ALDH3A1, ALK, ANXA2, APC, APEX1, BIRC2, BIRC3, XIAP, STS, BAD, BAX, BCR, BGLAP, BMP2, BMP6, BMP7,
BRCA1, BRAF, BUB1, CA2, SLC25A20, CASP3, CASP8, RUNX3, CCNA2, CD44, CDH1, CDH11, CENPF, DAPK1, DDIT3, DEFA1, DEFA4, DEFB1, DEFB4A, EGF, EIF4E, FASN, FGFR1, FGFR2, FLT1,
FPR2, GABPA, GLI1, GLI2, GUCA2A, HIF1A, HMGA1, HOXB9, HPRT1, HSPB1, HSPB2, HTC2, IL10, ING1, JAK2, KIT, KRAS, KRT13, LEP, LIFR, LRPAP1, LUM, SMAD4, MGMT, MLH1,
MMP2, MSH2, MYB, MYBL1, NFE2L2, NFIB, NOS1, NOS2, NTRK1, PRDX1, PDGFA, PHF1, PIK3CA, PLAGL2, POU1F1, PRKD1, PTEN, TRIM27, S100A1, S100B, CXCL12, SLC2A1, SLC5A5, SLC20A1, FSCN1,
SOX2, SOX10, SRC, TBX5, TERT, TFE3, TGFA, TGFB1, TIMP2, TNXB, TP73, TPM3, TYK2, BSND, CXCR4, GDF5, AXIN1, AXIN2, NCOA1, HSPB3, NCOR1, KEAP1, CNMD, RASSF1, FBXW11,
INTS1, B3GAT1, HPGDS, IGHV1-12, CD274, LEF1, ANO1, DEFB103B, ACKR3, XYLT1, XYLT2, CRTC3, CHCHD7, FSD1, RHBDF2, PPP1R2C, ARHGAP24, IL33, HMSD, MIR132, MIR17, MIR195, MIR20A, MIR21, MIR221,
MIR34A, DEFB103A, DEFA1A3, DEFA1B, CD24, DEFB4B
